# adenylate cyclase-modulating G protein-coupled receptor signaling pathway

Organism: Rattus norvegicus
Source: Gene Ontology annotations
Aspect: biological process
Evidence codes: IBA biological aspect of ancestor; IDA direct assay; IEA electronic annotation; IGI genetic interaction; IMP mutant phenotype; ISO sequence orthology; ISS sequence or structural similarity; TAS traceable author statement

A G protein-coupled receptor signaling pathway in which the signal is transmitted via the activation or inhibition of adenylyl cyclase activity and a subsequent change in the intracellular concentration of cyclic AMP (cAMP).

Genes annotated directly (19):
- Adcy2 (adenylate cyclase 2): involved in, IDA PMID:18164588
- Adcyap1 (adenylate cyclase activating polypeptide 1): involved in, IMP PMID:23800469
- Arrb1 (arrestin, beta 1): involved in, TAS PMID:12519791
- Avpr1b (arginine vasopressin receptor 1B): involved in, IDA PMID:19047484
- Calcr (calcitonin receptor): involved in, IDA PMID:7723741; IEA
- Crhr1 (corticotropin releasing hormone receptor 1): involved in, IDA PMID:11784785
- Drd2 (dopamine receptor D2): involved in, IDA PMID:12086672
- Gcg (glucagon): involved in, IDA PMID:12960094; IBA
- Gcgr (glucagon receptor): involved in, IMP PMID:8552628; IEA; ISO
- Ghrh (growth hormone releasing hormone): involved in, IDA PMID:14664705
- Glp2r (glucagon-like peptide 2 receptor): involved in, IDA PMID:12960094; IBA
- Gnai1 (G protein subunit alpha i1): involved in, IMP PMID:19703466; IEA; IBA
- Gnaz (G protein subunit alpha z): involved in, IMP PMID:15919662; IEA; IBA
- Gpr171 (G protein-coupled receptor 171): involved in, ISS; IEA; ISO
- Lhcgr (luteinizing hormone/choriogonadotropin receptor): involved in, IMP PMID:1714448; IDA PMID:2502842
- Mc3r (melanocortin 3 receptor): involved in, IDA PMID:15985309
- Pth1r (parathyroid hormone 1 receptor): involved in, IDA PMID:19608645; ISO
- Rln1 (relaxin 1): acts upstream of or within, IGI with Rxfp1 PMID:19073841
- Rxfp1 (relaxin family peptide receptor 1): acts upstream of or within, ISO | involved in, IEA

Genes annotated directly: involved in, IEA; IBA (4):
Gnat3 Gnai3 Gnat1 Gnat2

Genes annotated directly: involved in, ISS; ISO (5):
Cnr1, Rapgef2, Gpr88, Ptger4, Gna13

Genes annotated directly: involved in, IBA (14):
Adcyap1r1, Crhr2, Drd1, Drd4, Gipr, Gna11, Gna12, Gna14, Gna15, Htr6, Pth2r, Sctr, Vipr1, Vipr2

Genes annotated directly: involved in, IEA (5):
- Gnai2 (G protein subunit alpha i2)
- Gnao1 (G protein subunit alpha o1)
- Adgrg6 (adhesion G protein-coupled receptor G6)
- Drd3 (dopamine receptor D3)
- Rxfp2 (relaxin family peptide receptor 2)

Genes annotated directly: acts upstream of or within, ISO (7):
Adcy4 Cacna1d Fshr P2ry12 Ptger3 Rapgef4 Rims2

Further genes annotated to more specific terms (215):
Grm4, Adcy9, Htr1a, Ghrhr, Prkacb, Akap5, S1pr2, Cxcl10, Oprk1, Adra1d, Adrb2, Htr4, Adgrf2, Ramp1, Gpr37, Agt, Chrm5, S1pr5, Gpr37l1, Adra2c, Gpha2, Adgrg2, Mrgpre, Gphb5, Opn3,
Adrb3, Or1ad5, Avpr2, Htr1d, Calcrl, Grik3, Chrm4, Insl3, Pthlh, Grm2, Gpr176, Fpr2, Htr5a, Olr1469, Gpr4, Ptgfr, S1pr1, Gpr101, Tacr1, Gnas, Trh, Or1a1, Tshr, Pth, Ffar3,
Mc4r, Taar1, Mrgprgl1, Mas1, Adcy1, Calcb, Adcy8, Adora2a, Gabbr2, Opn4, Chrm3, Flna, Ptger2, Pde2a, Gprc6a, Mtnr1a, App, Htr1f, Mc1r, Mrgprx1, Adra2b, Psap, Gper1, Adcy5, Htr5b,
Casr, Edn1, Adgrg4, Adcy7, Adm, Glp1r, Ucn2, Gpr146, Adgrg5, Olr59, Pomc, Gal, Gpr161, Adgrf5, Tacr3, Adissp, Gpr157, Mrgprg, Tacr2, Htr7, Chrm1, Lpar1, Grm8, Adm2, Oxtr,
Oprd1, Oprm1, Psapl1, Gpr68, Gpr26, Cxcl9, Adcy6, Vip, Prkaca, Ptgir, Grm3, Ric8a, Drd5, Nherf1, Adra1a, Ednra, Gpr119, Palm, Nmur2, Npy, Smo, Gpr6, Chrm2, Cxcl11, Adgrl3,
S1pr4, S1pr3, Adra2a, Cnr2, Adrb1, Sstr2, Ramp3, Mchr1, Tac1, Hrh4, Abca1, Npr3, Or6a2, Taar5, Npy2r, Mrgprd, Gnaq, Tac3, Adgrf4, Ramp2, Adora2b, Gpr35, Or4m1, Gpbar1, Gpr12,
Rit2, Dorip1, Sct, Prkar2b, Gabbr1, Aplnr, Gpr61, Tcp11, Gpr62, Hrh3, Nmur1, Dgkq, Rap1b, Nme2, Prkar1a, Tbxa2r, Gpr65, Fbn1, Adgrf1, Akap12, Mc5r, Galr1, Rap1a, Adra1b, Adora1,
Pf4, Grm5, C3ar1, Grm6, Grm1, Adora3, Ptger1, Adgrf3, Prkar1b, C5ar1, Sstr5, Pln, Ptgdr2, Htr1b, Grm7, Prkar2a, Gnal, Cort, Mc2r, Cxcr4, Ffar4, Gpr3, Taar9, Ucn3, Lpar3,
Adgrd1, Marco, Adcy3, Cxcr3, Galr2, Npy1r, Iapp, Hcar1, Adgrg3, Oprl1, P2ry1, Gip, Mrgprx2, Taar6, Calca

Identifier: GO:0007188
Synonyms: adenylate cyclase-modulating GPCR signaling pathway; G protein signaling, coupled to cAMP nucleotide second messenger; G protein signaling, coupled to cyclic AMP nucleotide second messenger; G protein signalling, coupled to cAMP nucleotide second messenger; G protein signalling, coupled to cyclic AMP nucleotide second messenger; G-protein signaling, coupled to cAMP nucleotide second messenger
Parent terms: is a G protein-coupled receptor signaling pathway
Child terms with annotated genes: adenylate cyclase-activating G protein-coupled receptor signaling pathway (172); adenylate cyclase-inhibiting G protein-coupled receptor signaling pathway (102)
